Gene list: adrenergic receptor signaling pathway
Species: Homo sapiens
Database: Harmonizome dataset GO Biological Process Annotations 2023
Description: A series of molecular signals generated as a consequence of an adrenergic receptor binding to one of its physiological ligands. (Gene Ontology, GO_0071875)
Link: http://amigo.geneontology.org/amigo/term/GO_0071875
Set type: biological process
Association: gene-biological process associations from curated gene annotations
Measurement: association by literature curation

Genes (19):
- ADCY9 (adenylate cyclase 9)
- ADRA1B (adrenoceptor alpha 1B)
- ADRA1D (adrenoceptor alpha 1D)
- ADRA2A (adrenoceptor alpha 2A)
- ADRA2B (adrenoceptor alpha 2B)
- ADRA2C (adrenoceptor alpha 2C)
- ADRB1 (adrenoceptor beta 1)
- ADRB2 (adrenoceptor beta 2)
- ADRB3 (adrenoceptor beta 3)
- AKAP13 (A-kinase anchoring protein 13)
- DRD1 (dopamine receptor D1)
- DRD2 (dopamine receptor D2)
- DRD3 (dopamine receptor D3)
- DRD5 (dopamine receptor D5)
- GPR101 (G protein-coupled receptor 101)
- LMBRD2 (LMBR1 domain containing 2)
- PDE4D (phosphodiesterase 4D)
- RAPGEF2 (Rap guanine nucleotide exchange factor 2)
- ZDHHC21 (zDHHC palmitoyltransferase 21)
